PMC3085710__F4
Homo sapiens, Harmonizome dataset PFOCR Pathway Figure Associations 2023

KEGG Pathway Map () (Pathway Figure Optical Character Recognition, )

Study: PMC3085710
Link: https://pfocr.wikipathways.org/figures/PMC3085710__F4.html
Set type: pathway

Genes (40):
F3, A2M, MASP1, TFPI, SERPINA1, C6, MASP2, F8, CPB2, PLG, C4B, F11, C4A, C5, C3, SERPING1, SERPINC1, SERPINF2, PROC, C2, CD59, F5, KLKB1, C9, THBD,
F2, F2R, SERPIND1, F12, F7, PROS1, F10, PLAT, CR2, SERPINE1, C7, PLAU, PLAUR, CR1, F9
